Organism: Homo sapiens
Source: miEAA, miRTarBase mature

microRNAs (59):
hsa-miR-1200, hsa-miR-1294, hsa-miR-138-5p, hsa-miR-1587, hsa-miR-193a-5p, hsa-miR-2467-3p, hsa-miR-29a-5p, hsa-miR-3074-5p, hsa-miR-30c-1-3p, hsa-miR-30c-2-3p, hsa-miR-3170, hsa-miR-3192-5p, hsa-miR-3612, hsa-miR-3620-5p, hsa-miR-3665, hsa-miR-3671, hsa-miR-378a-5p, hsa-miR-4316, hsa-miR-4446-3p, hsa-miR-4456, hsa-miR-4492, hsa-miR-4498, hsa-miR-4505, hsa-miR-4656, hsa-miR-4675,
hsa-miR-4721, hsa-miR-4741, hsa-miR-4762-5p, hsa-miR-5001-5p, hsa-miR-541-3p, hsa-miR-5572, hsa-miR-5787, hsa-miR-607, hsa-miR-6079, hsa-miR-6134, hsa-miR-615-5p, hsa-miR-627-3p, hsa-miR-650, hsa-miR-654-5p, hsa-miR-671-5p, hsa-miR-6721-5p, hsa-miR-6731-5p, hsa-miR-6737-5p, hsa-miR-676-5p, hsa-miR-6769a-5p, hsa-miR-6769b-5p, hsa-miR-6788-5p, hsa-miR-6812-5p, hsa-miR-6819-5p, hsa-miR-6828-5p,
hsa-miR-6829-5p, hsa-miR-6855-5p, hsa-miR-6878-5p, hsa-miR-7152-5p, hsa-miR-762, hsa-miR-7704, hsa-miR-7854-3p, hsa-miR-8085, hsa-miR-92a-2-5p

microRNA set: FGF19
